Organism: Homo sapiens
Source: Harmonizome dataset GO Biological Process Annotations
Set type: biological process
Association: gene-biological process associations from curated gene annotations
Measurement: association by literature curation

Genes (17):
TMLHE, CROT, BHMT, CPT1A, SHMT1, POR, ACADL, ALDH7A1, CHDH, SLC22A4, CRAT, ACADM, DMGDH, BHMT2, CPT1C, ALDH9A1, BBOX1

Gene list: amino-acid betaine metabolic process
The chemical reactions and pathways involving any betaine, the N-trimethyl derivative of an amino acid. (Gene Ontology, GO_0006577)
Link: http://amigo.geneontology.org/amigo/term/GO:0006577
